Organism: Homo sapiens
Source: Enrichr library MSigDB Computational
Set type: cancer gene neighbourhoods and modules found by mining expression data
Resource: http://www.broadinstitute.org/gsea/msigdb/collections.jsp

Genes (94):
- ACP1 (acid phosphatase 1)
- ANAPC5 (anaphase promoting complex subunit 5)
- ATP5MC3 (ATP synthase membrane subunit c locus 3)
- ATP5PF (ATP synthase peripheral stalk subunit F6)
- ATP5PO (ATP synthase peripheral stalk subunit OSCP)
- ATXN10 (ataxin 10)
- BUB3 (BUB3 mitotic checkpoint protein)
- CALM3 (calmodulin 3)
- CBX3 (chromobox 3)
- CCT2 (chaperonin containing TCP1 subunit 2)
- CDC123 (cell division cycle 123)
- CHD4 (chromodomain helicase DNA binding protein 4)
- CHERP (calcium homeostasis endoplasmic reticulum protein)
- CTCF (CCCTC-binding factor)
- CYCS (cytochrome c, somatic)
- DDX19A (DEAD-box helicase 19A)
- DDX19B (DEAD-box helicase 19B)
- DDX21 (DExD-box helicase 21)
- DDX39A (DExD-box helicase 39A)
- DDX49 (DEAD-box helicase 49)
- DHX15 (DEAH-box helicase 15)
- DKC1 (dyskerin pseudouridine synthase 1)
- DNAJC9 (DnaJ heat shock protein family (Hsp40) member C9)
- DR1 (down-regulator of transcription 1)
- EDC4 (enhancer of mRNA decapping 4)
- EIF1AX (eukaryotic translation initiation factor 1A X-linked)
- EIF4H (eukaryotic translation initiation factor 4H)
- FUS (FUS DNA/RNA binding protein)
- H2AZ1 (H2A.Z variant histone 1)
- HAT1 (histone acetyltransferase 1)
- HCCS (holocytochrome c synthase)
- HDAC1 (histone deacetylase 1)
- HNRNPA3 (heterogeneous nuclear ribonucleoprotein A3)
- HNRNPAB (heterogeneous nuclear ribonucleoprotein A/B)
- HNRNPD (heterogeneous nuclear ribonucleoprotein D)
- HNRNPM (heterogeneous nuclear ribonucleoprotein M)
- HNRNPR (heterogeneous nuclear ribonucleoprotein R)
- HSPA9 (heat shock protein family A (Hsp70) member 9)
- IFRD1 (interferon related developmental regulator 1)
- ILF3 (interleukin enhancer binding factor 3)
- KHDRBS1 (KH RNA binding domain containing, signal transduction associated 1)
- KIF2A (kinesin family member 2A)
- MAGOH (mago homolog, exon junction complex subunit)
- MAPRE1 (microtubule associated protein RP/EB family member 1)
- MRPL9 (mitochondrial ribosomal protein L9)
- MTDH (metadherin)
- NDUFS3 (NADH:ubiquinone oxidoreductase core subunit S3)
- NDUFV1 (NADH:ubiquinone oxidoreductase core subunit V1)
- NDUFV2 (NADH:ubiquinone oxidoreductase core subunit V2)
- NONO (non-POU domain containing octamer binding)
- PARK7 (Parkinsonism associated deglycase)
- PDIA6 (protein disulfide isomerase family A member 6)
- POLE3 (DNA polymerase epsilon 3, accessory subunit)
- POM121 (POM121 transmembrane nucleoporin)
- PPM1G (protein phosphatase, Mg2+/Mn2+ dependent 1G)
- PRPS2 (phosphoribosyl pyrophosphate synthetase 2)
- PRRC2C (proline rich coiled-coil 2C)
- PTGES3 (prostaglandin E synthase 3)
- PTPN11 (protein tyrosine phosphatase non-receptor type 11)
- RAD23A (RAD23 nucleotide excision repair protein A)
- RO60 (Ro60, Y RNA binding protein)
- SDHB (succinate dehydrogenase complex iron sulfur subunit B)
- SET (SET nuclear proto-oncogene)
- SF3A1 (splicing factor 3a subunit 1)
- SF3B2 (splicing factor 3b subunit 2)
- SKP1 (S-phase kinase associated protein 1)
- SLBP (stem-loop histone mRNA binding protein)
- SLC25A3 (solute carrier family 25 member 3)
- SMC3 (structural maintenance of chromosomes 3)
- SNRNP200 (small nuclear ribonucleoprotein U5 subunit 200)
- SNRPA1 (small nuclear ribonucleoprotein polypeptide A')
- SNRPE (small nuclear ribonucleoprotein polypeptide E)
- SRRM1 (serine and arginine repetitive matrix 1)
- SRSF1 (serine and arginine rich splicing factor 1)
- SRSF3 (serine and arginine rich splicing factor 3)
- SRSF9 (serine and arginine rich splicing factor 9)
- STARD7 (StAR related lipid transfer domain containing 7)
- SUMO1 (small ubiquitin like modifier 1)
- TAF11 (TATA-box binding protein associated factor 11)
- TARDBP (TAR DNA binding protein)
- TATDN2 (TatD DNase domain containing 2)
- TLK1 (tousled like kinase 1)
- TRA2B (transformer 2 beta homolog)
- TRIM28 (tripartite motif containing 28)
- TUFM (Tu translation elongation factor, mitochondrial)
- U2AF1 (U2 small nuclear RNA auxiliary factor 1)
- UBA2 (ubiquitin like modifier activating enzyme 2)
- UBAP2L (ubiquitin associated protein 2 like)
- UBE2L3 (ubiquitin conjugating enzyme E2 L3)
- UBE2N (ubiquitin conjugating enzyme E2 N)
- UQCRFS1 (ubiquinol-cytochrome c reductase, Rieske iron-sulfur polypeptide 1)
- VBP1 (VHL binding protein 1)
- VDAC2 (voltage dependent anion channel 2)
- WDR43 (WD repeat domain 43)

Set: MORF UBE2N
